actin filament capping
Danio rerio, Gene Ontology annotations

The binding of a protein or protein complex to the end of an actin filament, thus preventing the addition, exchange or removal of further actin subunits.

Identifier: GO:0051693
Parent terms: is a negative regulation of actin filament depolymerization; is a negative regulation of actin filament polymerization
Child terms with annotated genes: barbed-end actin filament capping (11); pointed-end actin filament capping (7)
Aspect: biological process
Evidence codes: IEA electronic annotation

Genes annotated directly (3):
- sptbn1 (spectrin, beta, non-erythrocytic 1): involved in, IEA
- sptb (spectrin, beta, erythrocytic): involved in, IEA
- sptbn2 (spectrin, beta, non-erythrocytic 2): involved in, IEA

Further genes annotated to more specific terms (18):
add1, add2, add3b, capzb, cisha, flii, gsna, lmod1a, lmod1b, lmod2a, lmod2b, lmod3, scin, scinlb, tmod1, tmod2, twf2b, vill
